Organism: Escherichia coli K-12
Source: Gene Ontology annotations
Aspect: molecular function
Evidence codes: EXP inferred from experiment; IEA electronic annotation

Genes annotated directly (3):
- btuE (thioredoxin/glutathione peroxidase BtuE): enables, EXP PMID:20621065; IEA
- tpx (lipid hydroperoxide peroxidase): enables, EXP PMID:12514184; IEA
- bcp (thiol peroxidase): enables, EXP PMID:21910476; IEA

Further genes annotated to more specific terms (1):
- ahpC (alkyl hydroperoxide reductase, AhpC component)

GO term: thioredoxin-dependent peroxiredoxin activity
Catalysis of the reaction: [thioredoxin]-dithiol + a hydroperoxide = [thioredoxin]-disulfide + an alcohol + H2O.
Identifier: GO:0140824
Parent terms: is a peroxiredoxin activity
Child terms with annotated genes: thioredoxin peroxidase activity (4)
